Organism: Homo sapiens
Source: Orphanet rare diseases and associated genes

Associated genes (1):
- CEP55 (centrosomal protein 55): disease-causing germline mutation(s) (loss of function), PMID:28264986

Disease: Multinucleated neurons-anhydramnios-renal dysplasia-cerebellar hypoplasia-hydranencephaly syndrome
A rare genetic lethal multiple congenital anomalies/dysmorphic syndrome characterized by severe hydranencephaly and renal dysplasia or agenesis. Pregnancy is complicated by oligo- or anhydramnios, leading to features of Potter sequence (including typical facies and microretrognathia, limb contractures, talipes equinovarus, and pulmonary hypoplasia) in the fetus. Affected fetuses either die in utero or shortly after birth. Histology of the brain shows widespread presence of multinucleated neurons and glial cells.
Identifier: ORPHA:500135
Parent terms: is a Other syndrome with a central nervous system malformation as a major feature; is a Lethal multiple congenital anomalies/dysmorphic syndrome; is a Syndromic urogenital tract malformation; is a Syndromic renal or urinary tract malformation; is a Genetic syndrome with a central nervous system malformation as a major feature; is a Genetic lethal multiple congenital anomalies/dysmorphic syndrome; is a Renal ciliopathy
